# gga-miR-6568-5p

Organism: Gallus gallus
Source: miRDB v6.0
Method: targets predicted by MirTarget, scored from 50 to 100; a score above 80 is most likely real

Predicted targets, score 80 to 90 (1):
ST3GAL2
